5-hydroxytryptamine receptors, ionotropic (HTR3)
Homo sapiens, HGNC gene groups

Identifier: HGNC group 172
Parent terms: subgroup of 5-hydroxytryptamine receptors (HTR); subgroup of Ligand gated ion channels

Members (5):
- HTR3A (5-hydroxytryptamine receptor 3A)
- HTR3B (5-hydroxytryptamine receptor 3B)
- HTR3C (5-hydroxytryptamine receptor 3C)
- HTR3D (5-hydroxytryptamine receptor 3D)
- HTR3E (5-hydroxytryptamine receptor 3E)
